# MutLgamma complex

Organism: Homo sapiens
Source: Enrichr library Jensen COMPARTMENTS
Set type: proteins located in a subcellular compartment
Resource: http://compartments.jensenlab.org/

Genes (23):
TRIP13, MSH5, MSH3, SMC5, CNTD1, ATP6V1A, GEN1, SLX4, ERCC5, MLH1, SPO11, MSH4, RNF212, ATRX, MSH2, EME1, EXO1, PMS2, MLH3, CCNB1IP1, MSH6, PMS1, MUS81
